Organism: Homo sapiens
Source: Harmonizome dataset DISEASES Text-mining Gene-Disease Association Evidence Scores
Set type: disease
Association: gene-disease associations from automated text-mining of biomedical literature
Measurement: association by text-mining

Genes (56):
C8G CD79A HSPD1 RRS1 HDAC11 HRK CRP BLK CLEC3B BAK1 ADGRV1 TNF PLEK2 IFT122 TNFRSF11A CLEC2A CTSA AMH PHF1 CFD CCNE1 TNFRSF1A SUMF2 OR10T2 CXCL13
ARSH SLC5A7 LARS1 SCGB1A1 STX2 ANXA2 STX1A NR0B1 CSH1 PAPPA CSH2 SPARC KIT IFNG IL2 ACP3 CD68 S100B NELFCD TNFRSF1B NPHS1 GNRH1 HSPA4 BRCA1 PTGS2
SLC2A1 APOE TP53 APP BAX LYZ

Set: fallopian tube disease
